Gene list: Laryngo-onycho-cutaneous syndrome ORPHA:2407
Species: Homo sapiens
Database: Enrichr library Orphanet Augmented 2021
Set type: genes associated with a disease
Resource: http://www.orphadata.org/

Genes (101):
- AC112229
- ADCY6 (adenylate cyclase 6)
- ADGRF4 (adhesion G protein-coupled receptor F4)
- ADGRG6 (adhesion G protein-coupled receptor G6)
- AHNAK2 (AHNAK nucleoprotein 2)
- ALDH1A3 (aldehyde dehydrogenase 1 family member A3)
- AMOTL2 (angiomotin like 2)
- ANKRD29 (ankyrin repeat domain 29)
- ARHGEF16 (Rho guanine nucleotide exchange factor 16)
- ARHGEF28 (Rho guanine nucleotide exchange factor 28)
- ASS1 (argininosuccinate synthase 1)
- BCAR1 (BCAR1 scaffold protein, Cas family member)
- BDKRB2 (bradykinin receptor B2)
- BTC (betacellulin)
- CARD10 (caspase recruitment domain family member 10)
- CCN1 (cellular communication network factor 1)
- CLDN1 (claudin 1)
- COL12A1 (collagen type XII alpha 1 chain)
- CTNND1 (catenin delta 1)
- DAB2IP (DAB2 interacting protein)
- DDAH1 (dimethylarginine dimethylaminohydrolase 1)
- DOCK1 (dedicator of cytokinesis 1)
- DSP (desmoplakin)
- EGFR (epidermal growth factor receptor)
- EHF (ETS homologous factor)
- EPB41L1 (erythrocyte membrane protein band 4.1 like 1)
- EPB41L4B (erythrocyte membrane protein band 4.1 like 4B)
- EPHA2 (EPH receptor A2)
- ERRFI1 (ERBB receptor feedback inhibitor 1)
- FAT1 (FAT atypical cadherin 1)
- FERMT1 (FERM domain containing kindlin 1)
- FGFBP1 (fibroblast growth factor binding protein 1)
- FKBP9 (FKBP prolyl isomerase 9)
- FLNB (filamin B)
- GJB3 (gap junction protein beta 3)
- GNG12 (G protein subunit gamma 12)
- GPR39 (G protein-coupled receptor 39)
- GPRC5A (G protein-coupled receptor class C group 5 member A)
- ITGA2 (integrin subunit alpha 2)
- ITGA3 (integrin subunit alpha 3)
- ITGB4 (integrin subunit beta 4)
- ITGB6 (integrin subunit beta 6)
- KIAA1217 (KIAA1217)
- KITLG (KIT ligand)
- LAMA3 (laminin subunit alpha 3)
- LAMB3 (laminin subunit beta 3)
- LAMC2 (laminin subunit gamma 2)
- LPIN3 (lipin 3)
- LRIG3 (leucine rich repeats and immunoglobulin like domains 3)
- LRP11 (LDL receptor related protein 11)
- LURAP1L (leucine rich adaptor protein 1 like)
- MAL2 (mal, T cell differentiation protein 2)
- MET (MET proto-oncogene, receptor tyrosine kinase)
- MID1 (midline 1)
- MST1R (macrophage stimulating 1 receptor)
- MYO1B (myosin IB)
- MYO5B (myosin VB)
- MYO6 (myosin VI)
- NCKAP1 (NCK associated protein 1)
- NFIB (nuclear factor I B)
- NR2F2 (nuclear receptor subfamily 2 group F member 2)
- NTN4 (netrin 4)
- PARVA (parvin alpha)
- PERP (p53 apoptosis effector related to PMP22)
- PKP3 (plakophilin 3)
- PLS3 (plastin 3)
- PPIC (peptidylprolyl isomerase C)
- PTPN21 (protein tyrosine phosphatase non-receptor type 21)
- PTPN3 (protein tyrosine phosphatase non-receptor type 3)
- PTPRF (protein tyrosine phosphatase receptor type F)
- PTPRK (protein tyrosine phosphatase receptor type K)
- RHBDF1 (rhomboid 5 homolog 1)
- RHOD (ras homolog family member D)
- RND3 (Rho family GTPase 3)
- S100A14 (S100 calcium binding protein A14)
- S100A16 (S100 calcium binding protein A16)
- SACK1B (scaffolding CK1 anchoring protein B)
- SDC1 (syndecan 1)
- SDC4 (syndecan 4)
- SEMA3F (semaphorin 3F)
- SERPINB5 (serpin family B member 5)
- SH2D4A (SH2 domain containing 4A)
- SH3D19 (SH3 domain containing 19)
- SH3RF2 (SH3 domain containing ring finger 2)
- SHROOM3 (shroom family member 3)
- SLC44A3 (solute carrier family 44 member 3)
- SNX7 (sorting nexin 7)
- SOX9 (SRY-box transcription factor 9)
- TACC2 (transforming acidic coiled-coil containing protein 2)
- TANC1 (tetratricopeptide repeat, ankyrin repeat and coiled-coil containing 1)
- TEAD1 (TEA domain transcription factor 1)
- THSD4 (thrombospondin type 1 domain containing 4)
- TINAGL1 (tubulointerstitial nephritis antigen like 1)
- TJP1 (tight junction protein 1)
- TM4SF1 (transmembrane 4 L six family member 1)
- TMEM54 (transmembrane protein 54)
- TOM1L1 (target of myb1 like 1 membrane trafficking protein)
- TRIM29 (tripartite motif containing 29)
- TSPAN1 (tetraspanin 1)
- WWC1 (WW and C2 domain containing 1)
- YAP1 (Yes1 associated transcriptional regulator)
